Disease: Uruguay faciocardiomusculoskeletal syndrome
Species: Xenopus laevis
Database: Alliance of Genome Resources disease annotations
Description: A syndrome characterized by distinctive facial appearance, muscular hypertrophy, and cardiac ventricular hypertrophy that has material basis in hemizygous mutation in the FHL1 gene on chromosome Xq26.3.
Identifier: DOID:0112148
Synonyms: faciocardiomusculoskeletal syndrome, Uruguay type; FCMSU
Parent terms: is a cardiomyopathy; is a muscular disease; is a syndrome; is a Facies; is a Multiple Abnormalities
Evidence codes: IEA electronic annotation

Associated genes (2):
- fhl1.S (four and a half LIM domains 1 S homeolog): implicated via orthology, IEA based on FHL1 (Hsa)
- fhl1.L (four and a half LIM domains 1 L homeolog): implicated via orthology, IEA based on FHL1 (Hsa)
